Organism: Saccharomyces cerevisiae S288C
Source: Gene Ontology annotations
Aspect: biological process
Evidence codes: IBA biological aspect of ancestor; IDA direct assay; IEA electronic annotation; IMP mutant phenotype

Genes annotated directly (7):
- NHP2 (snoRNA-binding protein NHP2): involved in, IDA PMID:15962000; IMP PMID:15962000; IDA PMID:21131909; IBA; 1 more
- NOP10 (snoRNP complex protein NOP10): involved in, IDA PMID:15962000; IDA PMID:21131909; IBA
- SNR81 (ncRNA): involved in, IDA PMID:15962000; IMP PMID:15962000
- GAR1 (H/ACA snoRNP pseudouridylase subunit GAR1): involved in, IDA PMID:15962000; IDA PMID:21131909
- PUS7 (pseudouridine synthase PUS7): involved in, IDA PMID:12682021; IMP PMID:12682021; IMP PMID:14561887; IDA PMID:21131909
- PUS1 (pseudouridine synthase PUS1): involved in, IMP PMID:10022901; IEA
- CBF5 (pseudouridine synthase CBF5): involved in, IDA PMID:15962000; IMP PMID:15962000; IMP PMID:21131909; IBA

GO term: snRNA pseudouridine synthesis
The intramolecular conversion of uridine to pseudouridine in an snRNA molecule.
Identifier: GO:0031120
Parent terms: is a pseudouridine synthesis; is a snRNA modification
